RNA absent from cell during meiotic cell cycle
Schizosaccharomyces pombe, PomBase single-locus phenotype annotations

A cell phenotype in which the amount of RNA measured in a cell is too low to detect during the meiotic cell cycle. Total RNA or a specific RNA may be affected.

Identifier: FYPO:0006975
Synonyms: transcripts absent from cell during meiotic cell cycle; undetectable cellular RNA level during meiotic cell cycle
Parent terms: is a RNA absent from cell; is a decreased RNA level during meiosis
Child terms with annotated genes: RNA absent from cell during meiosis (3)

Genes whose perturbation gives this phenotype (3):
- rep1 (MBF transcription factor activator Rep1): rep1delta (deletion, transcript expression level) PMID:14648198
- res2 (MBF transcription factor complex subunit Res2): res2delta (deletion, transcript expression level) PMID:14648198
- cdc10 (DNA-binding transcription factor, MBF transcription factor complex subunit Cdc10): cdc10-V50 (amino_acid_mutation, Not assayed or wild type, transcript expression level) PMID:14648198; cdc10-129 (amino_acid_mutation, Not assayed or wild type, transcript expression level) PMID:14648198

Further genes annotated to more specific terms (2):
mei3, mei4
